Organism: Schizosaccharomyces pombe
Source: PomBase single-locus phenotype annotations

Genes whose perturbation gives this phenotype (1):
- efr3 (protein efr3): efr3delta (deletion, microscopy) PMID:28784611

Phenotype: normal establishment of actomyosin contractile ring localization
A cellular process phenotype observed in the vegetative growth phase of the life cycle in which establishment of actomyosin contractile ring localization is normal (i.e. indistinguishable from wild type). Establishment of actomyosin contractile ring localization is the part of cytokinesis in which the actomyosin contractile ring is assembled in a specific location.
Identifier: FYPO:0006216
Synonyms: normal establishment of actomyosin contractile ring localisation; normal establishment of actomyosin contractile ring localization during vegetative growth; normal establishment of actomyosin contractile ring positioning; normal establishment of cytokinetic contractile ring localization; normal establishment of mitotic actomyosin contractile ring localization; normal establishment of mitotic contractile ring localization
Parent terms: is a normal cellular process during vegetative growth; is a localization phenotype during vegetative growth
